# Elevated expression in pancreas (tissue)

Organism: Homo sapiens
Source: Human Protein Atlas

Genes (310):
- ABAT: (tissue enhanced, 130.4 nTPM)
- ABCC8: (group enriched, 13.3 nTPM)
- AC213203.2: (tissue enhanced, 7.2 nTPM)
- ACSM6: (tissue enhanced, 2.9 nTPM)
- ACY3: (group enriched, 20.9 nTPM)
- ADM2: (tissue enhanced, 14.6 nTPM)
- AKR7A3: (tissue enhanced, 400.4 nTPM)
- ALDH1L2: (group enriched, 38.3 nTPM)
- AMY2A (amylase alpha 2A): (tissue enriched, 145041.3 nTPM)
- AMY2B: (tissue enriched, 33016.8 nTPM)
- ANKEF1: (tissue enhanced, 13.2 nTPM)
- ANPEP: (group enriched, 643.6 nTPM)
- ANXA4: (tissue enhanced, 336.5 nTPM)
- AQP12A: (tissue enriched, 99.2 nTPM)
- AQP12B: (tissue enriched, 201.3 nTPM)
- AQP8: (group enriched, 1207.4 nTPM)
- ARHGDIG (Rho GDP dissociation inhibitor gamma): (group enriched, 105.9 nTPM)
- ARHGEF38: (tissue enhanced, 6.1 nTPM)
- ARSL: (tissue enhanced, 99.1 nTPM)
- ASCL5: (tissue enhanced, 1.8 nTPM)
- ASNS: (tissue enhanced, 114.4 nTPM)
- BACE1: (group enriched, 243.6 nTPM)
- BCAT1: (tissue enhanced, 54.8 nTPM)
- BEGAIN: (group enriched, 22.6 nTPM)
- BHLHA15: (group enriched, 526.6 nTPM)
- BICDL2: (tissue enhanced, 123.7 nTPM)
- BNIP3: (tissue enhanced, 530.0 nTPM)
- BRSK2: (group enriched, 97.0 nTPM)
- C13orf46: (tissue enhanced, 8.7 nTPM)
- C2CD4B (C2 calcium dependent domain containing 4B): (tissue enhanced, 95.2 nTPM)
- C3orf52: (tissue enhanced, 17.1 nTPM)
- CAMK2N2: (tissue enhanced, 32.5 nTPM)
- CATSPERB: (tissue enriched, 10.3 nTPM)
- CBFA2T3: (tissue enhanced, 25.8 nTPM)
- CBS: (tissue enhanced, 128.1 nTPM)
- CCDC110: (group enriched, 29.0 nTPM)
- CCDC198: (tissue enhanced, 31.9 nTPM)
- CCKBR (cholecystokinin B receptor): (group enriched, 25.5 nTPM)
- CCNO: (tissue enhanced, 11.3 nTPM)
- CEACAM16: (tissue enhanced, 1.9 nTPM)
- CEL: (tissue enriched, 104264.8 nTPM)
- CELA1: (group enriched, 6.2 nTPM)
- CELA2A: (tissue enriched, 153459.5 nTPM)
- CELA2B: (tissue enriched, 19273.2 nTPM)
- CELA3A (chymotrypsin like elastase 3A): (tissue enriched, 247619.6 nTPM)
- CELA3B: (tissue enriched, 46793.9 nTPM)
- CFAP97D2: (tissue enhanced, 6.0 nTPM)
- CFC1 (cryptic, EGF-CFC family member 1): (tissue enhanced, 17.8 nTPM)
- CFTR: (tissue enhanced, 187.0 nTPM)
- CGB1: (tissue enriched, 2.6 nTPM)
- CGB3: (tissue enhanced, 2.2 nTPM)
- CGB7: (tissue enhanced, 2.8 nTPM)
- CHAC1: (tissue enhanced, 64.7 nTPM)
- CHAD: (tissue enhanced, 30.3 nTPM)
- CHRNB3: (group enriched, 1.7 nTPM)
- CIROZ: (tissue enhanced, 4.2 nTPM)
- CLDN10: (tissue enhanced, 112.3 nTPM)
- CLDN3: (tissue enhanced, 92.7 nTPM)
- CLDN6: (tissue enhanced, 1.0 nTPM)
- CLPS: (tissue enriched, 246873.6 nTPM)
- CLPSL1: (group enriched, 165.3 nTPM)
- CMTM8: (tissue enhanced, 45.0 nTPM)
- CNIH3: (group enriched, 7.4 nTPM)
- CNPY1: (group enriched, 2.2 nTPM)
- COCH: (tissue enriched, 473.2 nTPM)
- COMTD1: (tissue enhanced, 96.9 nTPM)
- CPA1: (tissue enriched, 223994.4 nTPM)
- CPA2: (tissue enriched, 42780.5 nTPM)
- CPB1: (tissue enriched, 213987.3 nTPM)
- CRACR2B: (tissue enhanced, 136.4 nTPM)
- CREB3L1: (tissue enhanced, 126.4 nTPM)
- CRYBA2 (crystallin beta A2): (tissue enhanced, 16.2 nTPM)
- CSMD2: (tissue enhanced, 1.3 nTPM)
- CTRB1: (tissue enriched, 126232.8 nTPM)
- CTRB2: (tissue enriched, 94683.3 nTPM)
- CTRC: (tissue enriched, 12512.5 nTPM)
- CTRL: (tissue enriched, 7054.0 nTPM)
- CUZD1 (CUB and zona pellucida like domains 1): (tissue enriched, 2277.5 nTPM)
- DCDC2: (tissue enhanced, 24.9 nTPM)
- DEFB1: (group enriched, 1076.1 nTPM)
- DERL3: (tissue enhanced, 41.6 nTPM)
- DHRS12: (tissue enhanced, 47.3 nTPM)
- DNASE1: (group enriched, 145.6 nTPM)
- DNMT3B: (tissue enhanced, 5.8 nTPM)
- DPEP1: (group enriched, 477.7 nTPM)
- DPP10: (group enriched, 16.3 nTPM)
- DUSP4: (tissue enhanced, 30.4 nTPM)
- ECE2 (endothelin converting enzyme 2): (tissue enhanced, 24.1 nTPM)
- EGF: (group enriched, 84.4 nTPM)
- EIF2AK3: (tissue enhanced, 20.1 nTPM)
- EIF4EBP1: (tissue enhanced, 309.6 nTPM)
- ELAPOR1: (tissue enhanced, 147.7 nTPM)
- ENSG00000249141: (tissue enhanced, 3.3 nTPM)
- ENSG00000266202: (tissue enhanced, 1.6 nTPM)
- ENSG00000275674: (tissue enhanced, 1.1 nTPM)
- EPB41L4B: (tissue enhanced, 140.8 nTPM)
- ERICH5: (tissue enhanced, 32.2 nTPM)
- ERN1 (endoplasmic reticulum to nucleus signaling 1): (tissue enhanced, 63.0 nTPM)
- ERO1B: (tissue enriched, 172.5 nTPM)
- ERP27: (tissue enriched, 1699.9 nTPM)
- ERRFI1: (tissue enhanced, 640.2 nTPM)
- FAM174B: (tissue enhanced, 75.0 nTPM)
- FAM3B (FAM3 metabolism regulating signaling molecule B): (tissue enhanced, 191.7 nTPM)
- FBXW12: (tissue enriched, 5.7 nTPM)
- FFAR1: (group enriched, 2.4 nTPM)
- FKBP11: (tissue enhanced, 466.6 nTPM)
- FOXA2: (tissue enhanced, 25.2 nTPM)
- FOXA3: (group enriched, 45.5 nTPM)
- FSCN2: (tissue enhanced, 4.4 nTPM)
- FUT1: (tissue enhanced, 31.7 nTPM)
- G6PC2: (group enriched, 29.1 nTPM)
- GAREM1 (GRB2 associated regulator of MAPK1 subtype 1): (tissue enhanced, 28.2 nTPM)
- GATA4: (tissue enhanced, 48.3 nTPM)
- GATM: (group enriched, 2768.2 nTPM)
- GCAT: (tissue enhanced, 132.2 nTPM)
- GCG: (tissue enriched, 1834.3 nTPM)
- GJB1: (group enriched, 112.8 nTPM)
- GJC3: (tissue enhanced, 10.5 nTPM)
- GLP1R (glucagon like peptide 1 receptor): (tissue enhanced, 8.6 nTPM)
- GMNN: (tissue enhanced, 218.1 nTPM)
- GNMT: (group enriched, 563.6 nTPM)
- GOLGA8B: (tissue enhanced, 193.0 nTPM)
- GP2: (tissue enriched, 33354.1 nTPM)
- GPHA2: (tissue enriched, 339.8 nTPM)
- GPR119 (G protein-coupled receptor 119): (tissue enriched, 1.9 nTPM)
- GPR150: (tissue enhanced, 6.5 nTPM)
- GPT2: (tissue enhanced, 252.0 nTPM)
- GRPR: (tissue enriched, 19.1 nTPM)
- HEYL: (tissue enhanced, 65.5 nTPM)
- HID1: (tissue enhanced, 104.3 nTPM)
- HNF1A: (group enriched, 5.1 nTPM)
- HNF1B: (tissue enhanced, 33.1 nTPM)
- HOMER2: (tissue enhanced, 213.3 nTPM)
- HPN: (tissue enhanced, 263.1 nTPM)
- HTR3A: (group enriched, 2.7 nTPM)
- HUNK (hormonally up-regulated Neu-associated kinase): (tissue enhanced, 9.2 nTPM)
- IAPP: (tissue enriched, 157.0 nTPM)
- IFITM5: (tissue enriched, 6.9 nTPM)
- IGFBP2: (tissue enhanced, 901.3 nTPM)
- IGHJ3: (tissue enhanced, 58.4 nTPM)
- IL22RA1: (tissue enriched, 189.0 nTPM)
- IL32: (tissue enhanced, 685.8 nTPM)
- IMPA2: (tissue enhanced, 338.5 nTPM)
- INS: (tissue enriched, 12197.1 nTPM)
- INS-IGF2: (group enriched, 8.3 nTPM)
- ITPRID2: (tissue enhanced, 165.7 nTPM)
- KANK4 (KN motif and ankyrin repeat domains 4): (tissue enhanced, 12.7 nTPM)
- KCNJ5: (tissue enhanced, 19.2 nTPM)
- KCNK16: (group enriched, 22.4 nTPM)
- KIF12: (group enriched, 91.8 nTPM)
- KIF1A: (tissue enhanced, 32.2 nTPM)
- KIRREL2: (tissue enriched, 67.0 nTPM)
- KISS1R: (group enriched, 1.3 nTPM)
- KLK1: (group enriched, 9013.3 nTPM)
- KRTAP5-2: (group enriched, 1.8 nTPM)
- KSR1: (tissue enhanced, 104.2 nTPM)
- LEFTY1: (group enriched, 91.4 nTPM)
- LENG9: (tissue enhanced, 28.4 nTPM)
- LFNG: (tissue enhanced, 71.9 nTPM)
- LGALS2: (tissue enhanced, 199.3 nTPM)
- LMF2: (tissue enhanced, 170.5 nTPM)
- LRIG1: (tissue enhanced, 136.0 nTPM)
- MAGEB17: (group enriched, 1.9 nTPM)
- MAP3K21: (tissue enhanced, 19.1 nTPM)
- MAT2A: (tissue enhanced, 825.0 nTPM)
- MATN4: (tissue enriched, 23.4 nTPM)
- MBOAT4: (tissue enhanced, 3.3 nTPM)
- MEI4: (tissue enhanced, 1.9 nTPM)
- MFSD6L: (tissue enhanced, 8.8 nTPM)
- MGAM2: (tissue enhanced, 3.8 nTPM)
- MKNK1: (tissue enhanced, 112.4 nTPM)
- MNX1 (motor neuron and pancreas homeobox 1): (group enriched, 15.3 nTPM)
- MPV17L: (tissue enhanced, 11.6 nTPM)
- MUC6: (group enriched, 167.2 nTPM)
- MYCL: (tissue enhanced, 63.9 nTPM)
- MYMX: (group enriched, 5.2 nTPM)
- NAA16: (tissue enhanced, 19.3 nTPM)
- NAT16 (N-acetyltransferase 16 (putative)): (group enriched, 2.2 nTPM)
- NBPF12: (tissue enhanced, 54.7 nTPM)
- NCMAP: (tissue enhanced, 8.1 nTPM)
- NEURL3: (group enriched, 24.5 nTPM)
- NKX6-1: (group enriched, 6.1 nTPM)
- NOMO1 (NODAL modulator 1): (tissue enhanced, 132.5 nTPM)
- NPHS1: (group enriched, 21.5 nTPM)
- NR5A2: (group enriched, 57.7 nTPM)
- NRG4: (tissue enhanced, 5.0 nTPM)
- NRTN: (tissue enhanced, 12.5 nTPM)
- NUCB2 (nucleobindin 2): (tissue enhanced, 465.9 nTPM)
- NUPR1: (tissue enhanced, 1078.9 nTPM)
- OLFM4: (tissue enhanced, 666.4 nTPM)
- ONECUT1: (group enriched, 14.0 nTPM)
- P2RX1: (tissue enhanced, 61.4 nTPM)
- P4HB: (tissue enhanced, 2108.3 nTPM)
- PABPC4 (poly(A) binding protein cytoplasmic 4): (tissue enhanced, 338.9 nTPM)
- PAK3: (tissue enhanced, 19.0 nTPM)
- PDCD4: (tissue enhanced, 476.5 nTPM)
- PDIA2 (protein disulfide isomerase family A member 2): (tissue enriched, 2364.1 nTPM)
- PDX1: (group enriched, 12.2 nTPM)
- PEX6: (tissue enhanced, 71.9 nTPM)
- PGBD5: (tissue enhanced, 19.1 nTPM)
- PGGHG: (tissue enriched, 622.9 nTPM)
- PKHD1 (PKHD1 ciliary IPT domain containing fibrocystin/polyductin): (group enriched, 8.8 nTPM)
- PLA2G1B: (tissue enriched, 110913.6 nTPM)
- PLAAT5: (tissue enhanced, 12.8 nTPM)
- PLEKHH3: (tissue enhanced, 39.0 nTPM)
- PLEKHS1: (group enriched, 25.6 nTPM)
- PLXNA2: (tissue enhanced, 33.1 nTPM)
- PM20D1: (group enriched, 73.6 nTPM)
- PNLIP: (tissue enriched, 419355.6 nTPM)
- PNLIPRP1: (tissue enriched, 10208.0 nTPM)
- PNLIPRP2: (tissue enriched, 8150.3 nTPM)
- PPP2R2D: (tissue enhanced, 15.0 nTPM)
- PPY: (tissue enriched, 152.7 nTPM)
- PRDX4: (tissue enriched, 1142.7 nTPM)
- PRR15L: (tissue enhanced, 99.0 nTPM)
- PRRT1B: (tissue enhanced, 4.5 nTPM)
- PRSS1 (serine protease 1): (tissue enriched, 319717.0 nTPM)
- PRSS2: (tissue enriched, 229146.3 nTPM)
- PRSS3: (tissue enriched, 29336.6 nTPM)
- PSAT1: (tissue enhanced, 121.8 nTPM)
- PSMD6 (proteasome 26S subunit, non-ATPase 6): (tissue enhanced, 269.4 nTPM)
- PTF1A (pancreas associated transcription factor 1a): (tissue enriched, 99.1 nTPM)
- PTGER4: (tissue enhanced, 51.1 nTPM)
- PTPRN2: (tissue enhanced, 92.5 nTPM)
- PYCR1: (tissue enhanced, 105.4 nTPM)
- RAB26 (RAB26, member RAS oncogene family): (tissue enhanced, 41.6 nTPM)
- RAB3D (RAB3D, member RAS oncogene family): (tissue enhanced, 64.5 nTPM)
- RAP1GAP2: (tissue enhanced, 36.5 nTPM)
- RBM20: (tissue enhanced, 18.7 nTPM)
- RBPJL: (tissue enriched, 919.9 nTPM)
- REG1A: (tissue enriched, 108891.6 nTPM)
- REG1B (regenerating family member 1 beta): (tissue enriched, 40073.0 nTPM)
- REG3A: (group enriched, 11381.6 nTPM)
- REG3G: (tissue enriched, 3450.0 nTPM)
- RFX6: (group enriched, 2.2 nTPM)
- RHOXF1P3: (tissue enriched, 31.4 nTPM)
- RNASE1: (tissue enriched, 8599.3 nTPM)
- RNF186: (tissue enhanced, 41.6 nTPM)
- RNF212 (ring finger protein 212): (tissue enhanced, 8.5 nTPM)
- RPH3AL: (tissue enhanced, 49.6 nTPM)
- RRBP1: (tissue enhanced, 469.5 nTPM)
- SARDH: (group enriched, 39.8 nTPM)
- SAXO3: (group enriched, 8.5 nTPM)
- SCGB1C1: (tissue enhanced, 1.4 nTPM)
- SCGB1C2: (tissue enhanced, 1.4 nTPM)
- SCGB2B2: (tissue enhanced, 8.1 nTPM)
- SCGN: (tissue enhanced, 44.4 nTPM)
- SCTR: (group enriched, 64.3 nTPM)
- SDK1: (tissue enhanced, 11.8 nTPM)
- SEL1L (SEL1L adaptor subunit of SYVN1 ubiquitin ligase): (tissue enriched, 380.4 nTPM)
- SERPINA3: (group enriched, 4871.0 nTPM)
- SERPINE3: (tissue enhanced, 1.2 nTPM)
- SERPINI2: (tissue enriched, 1338.6 nTPM)
- SFRP5: (group enriched, 135.1 nTPM)
- SHC2: (tissue enhanced, 100.4 nTPM)
- SHISAL2B: (group enriched, 4.6 nTPM)
- SLC16A10: (tissue enhanced, 28.0 nTPM)
- SLC17A4: (group enriched, 21.4 nTPM)
- SLC25A15: (tissue enhanced, 48.9 nTPM)
- SLC25A22: (tissue enhanced, 82.1 nTPM)
- SLC25A45: (tissue enhanced, 32.3 nTPM)
- SLC30A2: (tissue enriched, 79.4 nTPM)
- SLC30A8: (tissue enriched, 49.4 nTPM)
- SLC38A5: (tissue enriched, 223.8 nTPM)
- SLC39A14: (tissue enhanced, 235.9 nTPM)
- SLC39A5: (group enriched, 291.7 nTPM)
- SLC3A1: (tissue enhanced, 205.1 nTPM)
- SLC41A1: (tissue enhanced, 58.1 nTPM)
- SLC43A1: (group enriched, 219.9 nTPM)
- SLC4A4: (tissue enhanced, 245.3 nTPM)
- SMPDL3B: (tissue enhanced, 46.6 nTPM)
- SPAG4: (group enriched, 85.0 nTPM)
- SPINK1: (tissue enriched, 49964.7 nTPM)
- SPSB4: (tissue enhanced, 11.9 nTPM)
- SPX: (tissue enhanced, 38.8 nTPM)
- SSR4: (tissue enhanced, 2940.4 nTPM)
- SST: (group enriched, 479.7 nTPM)
- ST6GALNAC4: (tissue enhanced, 69.0 nTPM)
- SYBU (syntabulin): (tissue enhanced, 132.5 nTPM)
- SYCN: (tissue enriched, 26730.7 nTPM)
- SYT6 (synaptotagmin 6): (tissue enhanced, 2.9 nTPM)
- SYTL1: (tissue enhanced, 101.4 nTPM)
- TBC1D30 (TBC1 domain family member 30): (tissue enhanced, 10.1 nTPM)
- TC2N: (tissue enhanced, 97.9 nTPM)
- TCIRG1: (tissue enhanced, 278.3 nTPM)
- TEX11: (tissue enriched, 55.5 nTPM)
- TMC4: (tissue enhanced, 43.1 nTPM)
- TMED6: (tissue enriched, 281.9 nTPM)
- TMEM125: (tissue enhanced, 85.5 nTPM)
- TMEM163: (tissue enhanced, 26.3 nTPM)
- TMEM238: (tissue enhanced, 20.5 nTPM)
- TMEM52: (group enriched, 206.6 nTPM)
- TMEM97: (tissue enhanced, 303.3 nTPM)
- TNFSF18 (TNF superfamily member 18): (tissue enhanced, 1.4 nTPM)
- TPRN: (tissue enhanced, 89.1 nTPM)
- TPST2: (tissue enhanced, 378.0 nTPM)
- TRBV5-4: (group enriched, 10.9 nTPM)
- TRBV6-7: (group enriched, 1.5 nTPM)
- TRBV7-4: (group enriched, 9.1 nTPM)
- TRHDE: (tissue enhanced, 9.8 nTPM)
- TRIM50: (group enriched, 28.0 nTPM)
- TRPM5: (tissue enhanced, 2.3 nTPM)
- TRPV6: (tissue enhanced, 36.4 nTPM)
- UCN3: (group enriched, 5.4 nTPM)
- UGT2A3: (group enriched, 14.8 nTPM)
- UNC5CL: (group enriched, 35.7 nTPM)
- VTCN1: (tissue enhanced, 28.4 nTPM)
- XBP1: (tissue enhanced, 1102.3 nTPM)
- ZNF710: (tissue enhanced, 41.7 nTPM)
- ZNF98: (tissue enhanced, 35.0 nTPM)
